# PMC9705306-41598 2022 Article 25059.pdf-13-PIK3CA PIK3CA

Organism: Homo sapiens
Source: Enrichr library Rummagene kinases
Set type: gene sets mined from supplementary tables of open-access papers
Resource: https://rummagene.com/

Genes (16):
- APOB (apolipoprotein B)
- CDH1 (cadherin 1)
- CSMD3 (CUB and Sushi multiple domains 3)
- HMCN1 (hemicentin 1)
- KMT2C (lysine methyltransferase 2C)
- MUC16 (mucin 16, cell surface associated)
- MUC17 (mucin 17, cell surface associated)
- MUC4 (mucin 4, cell surface associated)
- NEB (nebulin)
- OBSCN (obscurin, cytoskeletal calmodulin and titin-interacting RhoGEF)
- RYR2 (ryanodine receptor 2)
- SYNE1 (spectrin repeat containing nuclear envelope protein 1)
- TP53 (tumor protein p53)
- TTN (titin)
- USH2A (usherin)
- ZFHX4 (zinc finger homeobox 4)

Study: PMC9705306
